Dendritic cell, Undefined, Melanoma
Homo sapiens, CellMarker 2.0

Cell Ontology: CL:0000451
Papers: A gene expression signature of TREM2 hi macrophages and γδ T cells predicts immunotherapy response. Nature communications 2020 (PMID 33033253)
Tissue: Undefined
Condition: Melanoma

Marker genes (1):
- FCER1A (Fc epsilon receptor Ia): experiment (PMID 33033253)
